Disease: dermatitis herpetiformis
Species: Rattus norvegicus
Database: Rat Genome Database disease ontology annotations
Description: Rare, chronic, papulo-vesicular disease characterized by an intensely pruritic eruption consisting of various combinations of symmetrical, erythematous, papular, vesicular, or bullous lesions. The disease is strongly associated with the presence of HLA-B8 and HLA-DR3 antigens. A variety of different autoantibodies has been detected in small numbers in patients with dermatitis herpetiformis.
Identifier: DOID:8505
Synonyms: dermatosis herpetiformis; Duhring's disease; Duhring disease
Parent terms: is a autoimmune disease of skin and connective tissue; is a vesiculobullous skin disease
Evidence codes: ISO sequence orthology

Genes annotated directly (4):
- Eln (elastin): ISO PMID:8256113
- Lta (lymphotoxin alpha): ISO PMID:7914110
- Tnf (tumor necrosis factor): ISO PMID:7914110
- Vegfa (vascular endothelial growth factor A): ISO PMID:7738351
